Organism: Homo sapiens
Source: miEAA, miRPathDB WikiPathways mature

microRNAs (73):
hsa-miR-4286, hsa-miR-422a, hsa-miR-155-5p, hsa-miR-4301, hsa-miR-3613-5p, hsa-miR-92a-3p, hsa-miR-105-5p, hsa-miR-494-3p, hsa-miR-138-5p, hsa-miR-199a-5p, hsa-miR-3690, hsa-let-7a-3p, hsa-miR-22-3p, hsa-miR-4638-3p, hsa-miR-331-3p, hsa-miR-378f, hsa-miR-149-5p, hsa-miR-5696, hsa-miR-1269a, hsa-miR-10b-5p, hsa-miR-128-3p, hsa-miR-1-5p, hsa-miR-4749-3p, hsa-let-7b-3p, hsa-miR-324-3p,
hsa-miR-29b-3p, hsa-miR-27a-3p, hsa-miR-378a-3p, hsa-miR-378b, hsa-miR-378e, hsa-miR-125b-5p, hsa-miR-1288-3p, hsa-miR-378h, hsa-miR-381-3p, hsa-miR-365a-3p, hsa-miR-4803, hsa-miR-378d, hsa-miR-29a-3p, hsa-miR-744-5p, hsa-miR-30a-5p, hsa-miR-27b-3p, hsa-miR-200c-3p, hsa-miR-605-5p, hsa-miR-101-3p, hsa-let-7f-1-3p, hsa-miR-126-3p, hsa-miR-6835-3p, hsa-miR-3160-5p, hsa-miR-29c-3p, hsa-miR-181b-5p,
hsa-miR-4515, hsa-miR-429, hsa-miR-34b-3p, hsa-miR-625-3p, hsa-miR-378i, hsa-miR-193b-3p, hsa-miR-196b-5p, hsa-miR-491-3p, hsa-miR-200b-3p, hsa-miR-1909-5p, hsa-miR-133b, hsa-miR-892b, hsa-miR-645, hsa-miR-1269b, hsa-miR-4740-5p, hsa-miR-19a-3p, hsa-miR-3692-3p, hsa-miR-376a-5p, hsa-miR-6759-5p, hsa-miR-300, hsa-miR-27a-5p, hsa-miR-98-3p, hsa-miR-378c

microRNA set: Sterol Regulatory Element-Binding Proteins (SREBP) signalling
